S-adenosylmethionine biosynthetic process
Bos taurus, Gene Ontology annotations

The chemical reactions and pathways resulting in the formation of S-adenosylmethionine, S-(5'-adenosyl)-L-methionine, an important intermediate in one-carbon metabolism.

Identifier: GO:0006556
Synonyms: S-adenosyl methionine biosynthesis; S-adenosyl methionine biosynthetic process; S-adenosylmethionine anabolism; S-adenosylmethionine biosynthesis; S-adenosylmethionine formation; S-adenosylmethionine synthesis
Parent terms: is a sulfur compound biosynthetic process; is a S-adenosylmethionine metabolic process
Aspect: biological process
Evidence codes: IBA biological aspect of ancestor; IEA electronic annotation; ISS sequence or structural similarity

Genes annotated directly (5):
- A0A3Q1MMF6: involved in, IBA; IEA
- MAT1A (methionine adenosyltransferase 1A): involved in, IEA; IBA; ISS
- MAT2A (methionine adenosyltransferase 2A): involved in, IEA
- MAT2B (methionine adenosyltransferase 2B): involved in, ISS; IBA; IEA
- SPRTN (SprT-like N-terminal domain): involved in, IEA
